VAT1 (Homo sapiens): relations recorded in curated interaction databases

VAT1 interacts with AGR2 (BioGRID) [PMID 30575818]; AHCY (BioGRID) [PMID 35831314]; AKAP1 (BioGRID) [PMID 34079125]; ATP4A (BioGRID) [PMID 17255364]; BAP1 (BioGRID) [PMID 35446349]; BDH2 (BioGRID) [PMID 33961781]; BIRC3 (BioGRID) [PMID 30948266]; CA9 (BioGRID) [PMID 28692057]; CACYBP (BioGRID) [PMID 35831314]; CAP1 (BioGRID) [PMID 35831314]; CARS1 (BioGRID) [PMID 35831314]; CCDC6 (BioGRID) [PMID 35384245]; CDK2 (BioGRID) [PMID 21319273]; CIT (BioGRID) [PMID 31586073]; CLEC16A (BioGRID) [PMID 36538041]; CLTC (BioGRID) [PMID 35831314]; COPS5 (BioGRID) [PMID 31950832]; DARS1 (BioGRID) [PMID 35831314]; DLD (IntAct/BioGRID) [PMID 29128334]; DVL2 (BioGRID) [PMID 34299191]; EEF1A2 (BioGRID) [PMID 35831314]; EIF2S2 (BioGRID) [PMID 27082860]; EIF4A1 (BioGRID) [PMID 35831314]; EPRS1 (BioGRID) [PMID 35831314]; ERO1A (BioGRID) [PMID 35831314].
VAT1 interacts with EZH2 (BioGRID) [PMID 36517590]; FLNB (BioGRID) [PMID 35831314]; FNDC3A (BioGRID) [PMID 32963011]; FZR1 (BioGRID) [PMID 33306668]; GARS1 (BioGRID) [PMID 22863883, 35831314]; GMFG (BioGRID) [PMID 33961781]; H2AX (IntAct/BioGRID) [PMID 20000738]; HDAC1 (BioGRID) [PMID 35831314]; HNRNPM (BioGRID) [PMID 35831314]; HNRNPU (BioGRID) [PMID 35831314]; HRAS (BioGRID) [PMID 30639242]; HSPA1A (BioGRID) [PMID 32687490]; HSPA1B (BioGRID) [PMID 32687490]; HSPA7 (BioGRID) [PMID 32687490]; IFITM3 (BioGRID) [PMID 34709727]; IQGAP1 (BioGRID) [PMID 35831314]; KARS1 (BioGRID) [PMID 35831314]; KIF14 (BioGRID) [PMID 31586073]; KIF20A (BioGRID) [PMID 31586073]; KPNA2 (BioGRID) [PMID 35831314]; KRAS (IntAct/BioGRID) [PMID 30194290]; LAMP1 (IntAct/BioGRID) [PMID 29568061, 34079125]; LAMP2 (BioGRID) [PMID 34079125]; LAMP3 (BioGRID) [PMID 34079125]; LAMTOR1 (BioGRID) [PMID 34079125].
VAT1 interacts with LARS1 (BioGRID) [PMID 35831314]; LRRFIP1 (BioGRID) [PMID 35831314]; LUC7L2 (BioGRID) [PMID 35831314]; MAPK6 (IntAct/BioGRID) [PMID 26972000]; MAPT (IntAct) [PMID 26269332, 35063084]; MARCKS (BioGRID) [PMID 34079125]; MSN (BioGRID) [PMID 35831314]; MTCH2 (BioGRID) [PMID 32877691]; MVP (BioGRID) [PMID 22863883]; NCBP1 (BioGRID) [PMID 22863883]; NR3C1 (BioGRID) [PMID 35124280]; NRAS (IntAct/BioGRID) [PMID 22939629, 30194290]; NTRK1 (BioGRID) [PMID 25921289]; NUDC (BioGRID) [PMID 35831314]; OTULINL (BioGRID) [PMID 31056421]; PABPC1 (BioGRID) [PMID 35831314]; PAK1 (IntAct/BioGRID) [PMID 31980649]; PCM1 (BioGRID) [PMID 35384245]; PCNA (IntAct) [PMID 26030842]; PFKP (BioGRID) [PMID 22863883]; PHLPP2 (IntAct/BioGRID) [PMID 19615732, 27880917]; PLIN3 (BioGRID) [PMID 22863883]; PLP1 (IntAct/BioGRID) [PMID 32296183]; PPP6R3 (BioGRID) [PMID 35831314]; PRKAR1A (BioGRID) [PMID 35831314].
VAT1 interacts with PRKN (BioGRID) [PMID 24244333, 35256949]; PSMD1 (BioGRID) [PMID 35831314]; PSME1 (BioGRID) [PMID 35831314]; PTBP3 (IntAct) [PMID 22575643]; QARS1 (BioGRID) [PMID 35831314]; RAB11A (BioGRID) [PMID 34079125, 37232246]; RAB1A (BioGRID) [PMID 35831314]; RAB25 (BioGRID) [PMID 37232246]; RBBP7 (BioGRID) [PMID 35831314]; RBM39 (BioGRID) [PMID 28302793]; RDX (BioGRID) [PMID 35831314]; RET (IntAct/BioGRID) [PMID 35384245]; RHOG (BioGRID) [PMID 31871319]; RIN3 (IntAct/BioGRID) [PMID 32552912]; RNF4 (BioGRID) [PMID 29180619]; RO60 (BioGRID) [PMID 35831314]; RUVBL1 (BioGRID) [PMID 35831314]; RUVBL2 (BioGRID) [PMID 35831314]; S100A13 (BioGRID) [PMID 22863883]; SAR1B (BioGRID) [PMID 35271311]; SETSIP (BioGRID) [PMID 22863883]; SOD1 (IntAct/BioGRID) [PMID 29128334]; SOX2 (BioGRID) [PMID 34732716]; SPRTN (BioGRID) [PMID 33567341]; SSH3 (BioGRID) [PMID 35831314].
VAT1 interacts with TGOLN2 (IntAct/BioGRID) [PMID 29568061]; TMEM216 (IntAct/BioGRID) [PMID 26638075]; TP53 (BioGRID) [PMID 23443559]; TRAF2 (BioGRID) [PMID 35831314]; TRIM67 (BioGRID) [PMID 36215168]; TTC1 (BioGRID) [PMID 22863883]; U2AF2 (BioGRID) [PMID 35831314]; UBQLN2 (BioGRID) [PMID 30442662]; WDR12 (BioGRID) [PMID 22939629]; WDR5 (BioGRID) [PMID 33022573]; WDR74 (BioGRID) [PMID 22939629]; ZDHHC5 (IntAct) [PMID 31402609]; ZFYVE21 (BioGRID) [PMID 22939629]; ZRANB1 (BioGRID) [PMID 35944360].